Organism: Homo sapiens
Source: KEA3, KinomeScan library
Content: kinases bound by a drug in KINOMEscan assays

Kinases bound (184):
AAK1 ABL1 ABL2 ACVR1 ACVRL1 ALK AMPK ANKK1 AURKA AURKB AURKC AXL BLK BMP2K BMPR2 BMX BTK CAMK1 CAMK1D CAMK2A CDC42BPA CDC42BPB CDC42BPG CHEK2 CLK1
CLK2 CLK4 CSF1R CSK CSNK1E CSNK2A1 CSNK2A2 DAPK1 DAPK2 DAPK3 DCLK1 DCLK3 DDR1 EGFR EIF2AK4 EPHA2 EPHA3 EPHA5 EPHA6 EPHA7 EPHA8 EPHB1 EPHB4 ERBB4 FER
FGFR1 FGFR2 FGFR3 FGFR4 FGR FLT3 FLT4 FRK FYN GAK HCK IGF1R IKBKE INSR INSRR IRAK3 ITK JAK1 JAK2 JAK3 KGP1 KGP2 KIT KKCC1 KPCT
LATS2 LCK LTK LYN M3K12 M4K1 M4K3 MAP3K10 MAP3K11 MAP3K3 MAP3K7 MAP3K9 MAP4K2 MAP4K4 MAP4K5 MAPK8 MARK1 MARK2 MARK3 MARK4 MELK MERTK MET MINK1 MKNK2
MLCK MP2K1 MP2K2 MP2K3 MP2K6 MST1 MUSK MYLK MYO3A NEK2 NEK6 NEK7 NEK9 NTRK1 NTRK2 NTRK3 NUAK1 NUAK2 PAK1 PAK3 PAK4 PAK5 PAK6 PGFRA PGFRB
PHKG1 PHKG2 PIP4K2B PIP5K1A PKAC PKN1 PKN2 PLK4 PTK2 PTK2B RET RIOK1 RIOK2 RIOK3 ROS1 RPS6KA1 RPS6KA2 RPS6KA4 RPS6KA6 SBK3 SIK1 SIK2 SLC12A7 SLK SRC
SRMS SRPK1 SRPK2 SRPK3 STK10 STK11 STK16 STK17A STK17B STK24 STK26 STK3 STK33 STK35 STK38L SYK TEC TEK TESK1 TGFBR2 TIE1 TNIK TNK1 TNK2 TSSK1B
TTK TXK TYK2 ULK1 ULK2 ULK3 VGFR1 VGFR2 YES1

Set: BMS-536924
